Organism: Mus musculus
Source: Mouse Genome Informatics, Mammalian Phenotype annotations of single-gene genotypes
Further genes annotated only to more specific terms: 405

Genes whose perturbation gives this phenotype (256):
- 1700025G04Rik: 1700025G04Rik<em1(IMPC)Mbp>/1700025G04Rik<em1(IMPC)Mbp>
- 1700034E13Rik: 1700034E13Rik<em1(IMPC)Mbp>/1700034E13Rik<em1(IMPC)Mbp>
- 6430548M08Rik (RIKEN cDNA 6430548M08 gene): 6430548M08Rik<em1(IMPC)Mbp>/6430548M08Rik<em1(IMPC)Mbp>
- Abca5: Abca5<em1(IMPC)Ccpcz>/Abca5<em1(IMPC)Ccpcz>
- Abhd17c (abhydrolase domain containing 17C): Abhd17c<em1(IMPC)Mbp>/Abhd17c<em1(IMPC)Mbp>
- Acoxl: Acoxl<em1(IMPC)Mbp>/Acoxl<em1(IMPC)Mbp>
- Adamts9: Adamts9<tm1b(KOMP)Wtsi>/Adamts9<+>
- Afdn: Afdn<em1(IMPC)Mbp>/Afdn<+>
- Akap13: Akap13<em1(IMPC)Mbp>/Akap13<em1(IMPC)Mbp>
- Alo1: Alo1/Alo1<+> PMID:15854131; Alo1/Alo1 PMID:15854131
- Alo2: Alo2/Alo2 PMID:15854131; Alo2/Alo2<+> PMID:15854131
- Alox15: Alox15<tm1Fun>/Alox15<tm1Fun> PMID:17043146
- Aloxe3: Aloxe3<em1(IMPC)Mbp>/Aloxe3<+>
- Amelx: Amelx<em1(IMPC)Ccpcz>/Amelx<+>
- Angpt2: Angpt2<em1(IMPC)Mbp>/Angpt2<em1(IMPC)Mbp>; Angpt2<em1(IMPC)Mbp>/Angpt2<+>
- Ano2: Ano2<em1(IMPC)Ccpcz>/Ano2<em1(IMPC)Ccpcz>
- Ap5m1: Ap5m1<em1(IMPC)Mbp>/Ap5m1<em1(IMPC)Mbp>
- Arfip1: Arfip1<em1(IMPC)Mbp>/Arfip1<em1(IMPC)Mbp>
- Armcx1: Armcx1<em1(IMPC)Mbp>/Y
- Asah1: Asah1<tm1.2Geno>/Asah1<tm1.2Geno> PMID:29908121
- Atp1a1: Atp1a1<em1(IMPC)Ccpcz>/Atp1a1<+>
- Awat2: Awat2<em1(IMPC)Mbp>/Y
- Baat (bile acid-Coenzyme A: amino acid N-acyltransferase): Baat<em1(IMPC)Mbp>/Baat<em1(IMPC)Mbp>
- Bloc1s6: Bloc1s6<em1(IMPC)Mbp>/Bloc1s6<em1(IMPC)Mbp>
- Brap: Brap<em1(IMPC)Mbp>/Brap<+>
- Btbd2: Btbd2<em1(IMPC)Mbp>/Btbd2<em1(IMPC)Mbp>
- Btc: Btc<em1(IMPC)Mbp>/Btc<em1(IMPC)Mbp>
- C1qtnf1: C1qtnf1<em1(IMPC)Mbp>/C1qtnf1<em1(IMPC)Mbp>
- Ca6: Car6<em1(IMPC)Ccpcz>/Car6<em1(IMPC)Ccpcz>
- Cacnb4: Cacnb4<lh>/Cacnb4<lh> PMID:5037658
- Cadps2: Cadps2<em1(IMPC)Rbrc>/Cadps2<em1(IMPC)Rbrc>
- Cand1: Cand1<em1(IMPC)Mbp>/Cand1<+>
- Carmil3: Carmil3<em1(IMPC)Mbp>/Carmil3<em1(IMPC)Mbp>
- Cd200: Cd200<tm1Jods>/Cd200<tm1Jods> PMID:11099416
- Cd40lg: Cd40lg<tm1Imx>/Y PMID:7964465
- Cdca7l: Cdca7l<em1(IMPC)Mbp>/Cdca7l<em1(IMPC)Mbp>
- Cep85l: Cep85l<em1(IMPC)Mbp>/Cep85l<em1(IMPC)Mbp>
- Ces1c: Ces1c<em1(IMPC)Ccpcz>/Ces1c<em1(IMPC)Ccpcz>
- Chst2: Chst2<em1(IMPC)Mbp>/Chst2<em1(IMPC)Mbp>
- Chst4 (carbohydrate sulfotransferase 4): Chst4<tm1Sdr>/Chst4<tm1Sdr> PMID:11520459
- Chsy1: Chsy1<em1(IMPC)Mbp>/Chsy1<em1(IMPC)Mbp>
- Chuk: Chuk<em1(IMPC)Ccpcz>/Chuk<+>
- Clcnkb: Clcnkb<em1(IMPC)Mbp>/Clcnkb<em1(IMPC)Mbp>
- Cndp2: Cndp2<em1(IMPC)Mbp>/Cndp2<em1(IMPC)Mbp>
- Cngb3: Cngb3<em1(IMPC)Ccpcz>/Cngb3<em1(IMPC)Ccpcz>
- Cntn5: Cntn5<em1(IMPC)Mbp>/Cntn5<em1(IMPC)Mbp>
- Cobll1 (Cobl-like 1): Cobll1<em1(IMPC)Ccpcz>/Cobll1<em1(IMPC)Ccpcz>
- Crlf2: Crlf2<em1(IMPC)Mbp>/Crlf2<em1(IMPC)Mbp>
- Csmd3: Csmd3<em1(IMPC)Mbp>/Csmd3<em1(IMPC)Mbp>
- Ctsl: Ctsl<nkt>/Ctsl<nkt> PMID:15905545
- Cxcl1: Cxcl1<em1(IMPC)Mbp>/Cxcl1<em1(IMPC)Mbp>
- Cxcr4: Cxcr4<tm1.1Bala>/Cxcr4<+> PMID:22438253
- Dach2: Dach2<em1(IMPC)Ccpcz>/Dach2<em1(IMPC)Ccpcz>
- Dcaf5: Dcaf5<em1(IMPC)Ccpcz>/Dcaf5<em1(IMPC)Ccpcz>
- Dclre1c: Dclre1c<tm2Mcow>/Dclre1c<tm2Mcow> PMID:15699179
- Diaph1 (diaphanous related formin 1): Diaph1<tm1Asal>/Diaph1<tm1Asal> PMID:17699759
- Dipk2b: Dipk2b<em1(IMPC)Mbp>/Dipk2b<em1(IMPC)Mbp>
- Disp3: Disp3<em1(IMPC)Mbp>/Disp3<em1(IMPC)Mbp>
- Dnah2: Dnah2<em1(IMPC)Tcp>/Dnah2<em1(IMPC)Tcp>
- Drgx: Drgx<em1(IMPC)Mbp>/Drgx<+>
- Dsp: Dsp<em1(IMPC)Mbp>/Dsp<+>
- Duox2: Duox2<em1(IMPC)Mbp>/Duox2<em1(IMPC)Mbp>
- Eif2d: Eif2d<em1(IMPC)Mbp>/Eif2d<em1(IMPC)Mbp>
- Epha2: Epha2<em1(IMPC)Mbp>/Epha2<em1(IMPC)Mbp>
- Eppin: Eppin<em1(IMPC)Mbp>/Eppin<em1(IMPC)Mbp>
- Erlec1: Erlec1<em1(IMPC)Mbp>/Erlec1<em1(IMPC)Mbp>
- Eya2: Eya2<em1(IMPC)Mbp>/Eya2<em1(IMPC)Mbp>
- F2r: F2r<tm1Pago>/F2r<tm1Pago> PMID:18305483
- Fam161b (family with sequence similarity 161, member B): Fam161b<em1(IMPC)Ccpcz>/Fam161b<em1(IMPC)Ccpcz>
- Fam221a: Fam221a<em1(IMPC)Ccpcz>/Fam221a<em1(IMPC)Ccpcz>
- Fam227b: Fam227b<em1(IMPC)Ccpcz>/Fam227b<em1(IMPC)Ccpcz>
- Fas: Fas<lpr>/Fas<lpr> PMID:309911
- Fasl: Fasl<tm1.1Lest>/Fasl<tm1.1Lest> PMID:14764677; Fasl<gld>/Fasl<gld> PMID:6693832; Fasl<gld>/Fasl<gld> PMID:15096538
- Fat3 (FAT atypical cadherin 3): Fat3<em1(IMPC)Ccpcz>/Fat3<em1(IMPC)Ccpcz>
- Fbxo25: Fbxo25<em1(IMPC)Ccpcz>/Fbxo25<em1(IMPC)Ccpcz>
- Fbxw20: Fbxw20<em1(IMPC)Ccpcz>/Fbxw20<em1(IMPC)Ccpcz>
- Fgf20: Fgf20<em1(IMPC)Ccpcz>/Fgf20<em1(IMPC)Ccpcz>
- Fkbp11: Fkbp11<em1(IMPC)Mbp>/Fkbp11<em1(IMPC)Mbp>
- Fkbp4: Fkbp4<em1(IMPC)Mbp>/Fkbp4<em1(IMPC)Mbp>
- fm: fm/fm
- Foxn1 (forkhead box N1): Foxn1<nu>/Foxn1<nu> PMID:5428870
- Foxp3: Foxp3<sf>/Y PMID:2053595
- Fsd2: Fsd2<em1(IMPC)Mbp>/Fsd2<em1(IMPC)Mbp>
- Fubp1: Fubp1<em1(IMPC)Mbp>/Fubp1<+>
- Fzd9: Fzd9<tm1Uta>/Fzd9<tm1Uta> PMID:15572594
- Gapvd1: Gapvd1<em1(IMPC)Mbp>/Gapvd1<+>
- Gba1: Gba1<tm1Rlp>/Gba1<tm1Rlp> PMID:11994410
- Gnl2: Gnl2<em1(IMPC)Ccpcz>/Gnl2<+>
- Gnptab: Gnptab<em1(IMPC)Mbp>/Gnptab<+>
- Gp2: Gp2<em1(IMPC)Mbp>/Gp2<em1(IMPC)Mbp>
- Gpbar1: Gpbar1<tm1.1(KOMP)Vlcg>/Gpbar1<tm1.1(KOMP)Vlcg>
- Gpc1: Gpc1<em1(IMPC)Mbp>/Gpc1<em1(IMPC)Mbp>
- Gpr132: Gpr132<tm1Witt>/Gpr132<tm1Witt> PMID:11371358
- Gpr155: Gpr155<em1(IMPC)Mbp>/Gpr155<em1(IMPC)Mbp>
- Guca2a: Guca2a<em1(IMPC)Mbp>/Guca2a<em1(IMPC)Mbp>
- Heph: Heph<em1(IMPC)Ccpcz>/Y; Heph<em1(IMPC)Ccpcz>/Heph<em1(IMPC)Ccpcz>
- Hephl1: Hephl1<cw>/Hephl1<cw> PMID:6092692
- Hpgds: Hpgds<tm1Urad>/Hpgds<tm1Urad> PMID:16547141
- Ids: Ids<tm1Muen>/Y PMID:12572850
- Ifng: Ifng<tm1.1Hayg>/Ifng<tm1.1Hayg> PMID:25342713
- Igh: Igh<tm1(PAX5)Mbu>/Igh<tm1(PAX5)Mbu> PMID:16968900; Igh<tm1(PAX5)Mbu>/Igh<+> PMID:16968900
- Iigp1c: Iigp1c<em1(IMPC)Hmgu>/Iigp1c<em1(IMPC)Hmgu>
- Il18bp: Il18bp<tm1.1(KOMP)Vlcg>/Il18bp<tm1.1(KOMP)Vlcg> PMID:29295842
- Il1rl2: Il1rl2<tm1Hblu>/Il1rl2<tm1Hblu> PMID:23064362
- Impact: Impact<em1(IMPC)Ccpcz>/Impact<em1(IMPC)Ccpcz>
- Inmt: Inmt<em1(IMPC)Mbp>/Inmt<em1(IMPC)Mbp>
- Ipo7: Ipo7<em1(IMPC)Mbp>/Ipo7<+>
- Irf4: Irf4<tm1Mak>/Irf4<tm1Mak> PMID:8999800; Irf4<em1(IMPC)Mbp>/Irf4<em1(IMPC)Mbp>
- Ism1: Ism1<em1(IMPC)Ccpcz>/Ism1<em1(IMPC)Ccpcz>
- Itga6: Itga6<tm1Son>/Itga6<tm1Son> PMID:9763436
- Itgal (integrin alpha L): Itgal<tm1Hogg>/Itgal<tm1Hogg> PMID:10224287
- Jak3: Jak3<X887Y>/Jak3<X887Y> PMID:16878135; Jak3<em1(IMPC)Mbp>/Jak3<+>
- Jun: Jun<em1(IMPC)Mbp>/Jun<+>
- Kat8: Kat8<em1(IMPC)Mbp>/Kat8<+>
- Kcnab2: Kcnab2<em1(IMPC)Mbp>/Kcnab2<em1(IMPC)Mbp>
- Kcnmb4: Kcnmb4<em1(IMPC)Mbp>/Kcnmb4<em1(IMPC)Mbp>
- Krt27 (keratin 27): Krt27<em1(IMPC)Ccpcz>/Krt27<em1(IMPC)Ccpcz>
- Krt28: Krt28<em1(IMPC)Ccpcz>/Krt28<em1(IMPC)Ccpcz>
- Krt34: Krt34<em1(IMPC)Ccpcz>/Krt34<em1(IMPC)Ccpcz>
- Krt5: Krt5<tm1.1(KOMP)Vlcg>/Krt5<+>
- Lamp3: Lamp3<em1(IMPC)Tcp>/Lamp3<em1(IMPC)Tcp>
- Lrfn2: Lrfn2<Tg(CD2-Myb/en)5Kmw>/Lrfn2<+> PMID:17577922
- Lrrc30: Lrrc30<em1(IMPC)Rbrc>/Lrrc30<em1(IMPC)Rbrc>
- Lrrtm2: Lrrtm2<em1(IMPC)Mbp>/Lrrtm2<em1(IMPC)Mbp>
- Lsm8: Lsm8<em1(IMPC)Mbp>/Lsm8<+>
- Lta: Lta<tm1Dch>/Lta<tm1Dch> PMID:8171322
- Mboat2: Mboat2<em1(IMPC)Mbp>/Mboat2<em1(IMPC)Mbp>
- Mcl1: Mcl1<em1(IMPC)Mbp>/Mcl1<+>
- Mllt10: Mllt10<em1(IMPC)Mbp>/Mllt10<+>
- Mmp2: Mmp2<em1(IMPC)Mbp>/Mmp2<em1(IMPC)Mbp>
- Morc4: Morc4<em1(IMPC)Mbp>/Y; Morc4<em1(IMPC)Mbp>/Morc4<em1(IMPC)Mbp>
- Mpp1: Mpp1<em1(IMPC)Ccpcz>/Mpp1<em1(IMPC)Ccpcz>
- Mreg: Mreg<tm1b(EUCOMM)Hmgu>/Mreg<tm1b(EUCOMM)Hmgu>
- Ms4a12 (membrane-spanning 4-domains, subfamily A, member 12): Ms4a12<em1(IMPC)Mbp>/Ms4a12<em1(IMPC)Mbp>
- Mtap: Mtap<em1(IMPC)Mbp>/Mtap<+>
- Naa10: Naa10<em1(IMPC)Mbp>/Naa10<em1(IMPC)Mbp>; Naa10<em1(IMPC)Mbp>/Y
- Naa38: Naa38<em1(IMPC)Ccpcz>/Naa38<+>
- Ncf1: Ncf1<em1(IMPC)Mbp>/Ncf1<em1(IMPC)Mbp>
- Nell1: Nell1<em1(IMPC)Mbp>/Nell1<em1(IMPC)Mbp>
- Nfatc2: Nfatc2<tm1Srf>/Nfatc2<tm1Srf> PMID:9442388
- Nfe2l2: Nfe2l2<em1(IMPC)Ccpcz>/Nfe2l2<em1(IMPC)Ccpcz>
- Nfkb2: Nfkb2<tm2Brv>/Nfkb2<tm2Brv> PMID:9432976; Nfkb2<Lym1>/Nfkb2<+> PMID:18025196; Nfkb2<Lym1>/Nfkb2<Lym1> PMID:18025196
- Nlrp3: Nlrp3<tm1Wstr>/Nlrp3<+> PMID:19501001
- Nmnat2: Nmnat2<em1(IMPC)Mbp>/Nmnat2<+>
- Nnat: Nnat<em1(IMPC)Mbp>/Nnat<em1(IMPC)Mbp>
- Nod2 (nucleotide-binding oligomerization domain containing 2): Nod2<em1(IMPC)Mbp>/Nod2<em1(IMPC)Mbp>
- Nol3: Nol3<em1(IMPC)Mbp>/Nol3<em1(IMPC)Mbp>
- Nos3: Nos3<em1(IMPC)Mbp>/Nos3<em1(IMPC)Mbp>
- Nox4: Nox4<em1(IMPC)Mbp>/Nox4<em1(IMPC)Mbp>
- Npas2 (neuronal PAS domain protein 2): Npas2<em1(IMPC)Mbp>/Npas2<em1(IMPC)Mbp>
- Nrsn2: Nrsn2<em1(IMPC)Kmpc>/Nrsn2<em1(IMPC)Kmpc>
- Nucb1: Nucb1<em1(IMPC)Mbp>/Nucb1<em1(IMPC)Mbp>
- Nup155: Nup155<em1(IMPC)Mbp>/Nup155<+>
- Obp2b: Obp2b<em1(IMPC)Kmpc>/Obp2b<em1(IMPC)Kmpc>
- Or1e32: Or1e32<em1(IMPC)Mbp>/Or1e32<em1(IMPC)Mbp>
- Or9g4: Or9g4<em1(IMPC)Mbp>/Or9g4<em1(IMPC)Mbp>
- Pabir2: Pabir2<em1(IMPC)Ccpcz>/Pabir2<em1(IMPC)Ccpcz>
- Padi4: Padi4<em1(IMPC)Mbp>/Padi4<em1(IMPC)Mbp>
- Pak5: Pak5<em1(IMPC)Mbp>/Pak5<em1(IMPC)Mbp>
- Parva: Parva<em1(IMPC)Ccpcz>/Parva<+>
- Paxx: Paxx<em1(IMPC)Mbp>/Paxx<em1(IMPC)Mbp>
- Pdcd6ip: Pdcd6ip<em1(IMPC)Mbp>/Pdcd6ip<em1(IMPC)Mbp>
- Pdk2: Pdk2<em1(IMPC)Mbp>/Pdk2<em1(IMPC)Mbp>
- Pdlim7: Pdlim7<em1(IMPC)Mbp>/Pdlim7<em1(IMPC)Mbp>
- Pgbd1: Pgbd1<em1(IMPC)Tcp>/Pgbd1<em1(IMPC)Tcp>
- Pglyrp4: Pglyrp4<em1(IMPC)Ccpcz>/Pglyrp4<em1(IMPC)Ccpcz>
- Pla2g5: Pla2g5<em1(IMPC)Ccpcz>/Pla2g5<em1(IMPC)Ccpcz>
- Plcb1: Plcb1<em1(IMPC)Mbp>/Plcb1<+>
- Plppr5: Plppr5<em1(IMPC)Ccpcz>/Plppr5<em1(IMPC)Ccpcz>
- Polrmt: Polrmt<em1(IMPC)Mbp>/Polrmt<+>
- Ppp2r2d: Ppp2r2d<em1(IMPC)Mbp>/Ppp2r2d<em1(IMPC)Mbp>
- Ppp2r5a: Ppp2r5a<em1(IMPC)Mbp>/Ppp2r5a<em1(IMPC)Mbp>
- Ppp2r5c: Ppp2r5c<em1(IMPC)Mbp>/Ppp2r5c<em1(IMPC)Mbp>
- Prf1: Prf1<tm1Sdz>/Prf1<tm1Sdz> PMID:15069016
- Prkch (protein kinase C, eta): Prkch<tm1.2Gasc>/Prkch<tm1.2Gasc> PMID:22155788
- Prkdc: Prkdc<scid>/Prkdc<scid> PMID:15879151; Prkdc<tm1Gcl>/Prkdc<tm1Gcl> PMID:9990036
- Proser2: Proser2<em1(IMPC)Ccpcz>/Proser2<em1(IMPC)Ccpcz>
- Prss47: Prss47<em1(IMPC)Ccpcz>/Prss47<em1(IMPC)Ccpcz>
- Pstpip2: Pstpip2<cmo>/Pstpip2<cmo> PMID:16122996
- Ptger1: Ptger1<tm1Sna>/Ptger1<tm1Sna> PMID:17967902
- Ptgis: Ptgis<em1(IMPC)Mbp>/Ptgis<em1(IMPC)Mbp>
- Ptpn2: Ptpn2<tm1Mtr>/Ptpn2<tm1Mtr> PMID:22590589
- Ptprz1: Ptprz1<em1(IMPC)Ccpcz>/Ptprz1<em1(IMPC)Ccpcz>
- Pvrig: Pvrig<em1(IMPC)Mbp>/Pvrig<em1(IMPC)Mbp>
- Rab11fip2 (RAB11 family interacting protein 2 (class I)): Rab11fip2<em1(IMPC)Mbp>/Rab11fip2<em1(IMPC)Mbp>
- Rac1 (Rac family small GTPase 1): Rac1<em1(IMPC)Mbp>/Rac1<+>
- Rag2: Rag2<tm1Avla>/Rag2<tm1Avla> PMID:17476358
- Rasgrp1 (RAS guanyl releasing protein 1): Rasgrp1<lag>/Rasgrp1<lag> PMID:12932358
- Rbm22: Rbm22<em1(IMPC)Mbp>/Rbm22<+>
- Rc3h1: Rc3h1<san>/Rc3h1<+> PMID:22700722
- Relb: Relb<tm1Brv>/Relb<tm1Brv> PMID:7834753; Relb<Tg(H2-K1/GH1)106Bri>/Relb<Tg(H2-K1/GH1)106Bri> PMID:1443055
- Reln: Reln<em1(IMPC)Mbp>/Reln<+>
- Rgl1: Rgl1<em1(IMPC)Mbp>/Rgl1<+>
- Rgs3: Rgs3<tm1Ndul>/Rgs3<tm1Ndul> PMID:24077945
- Rhag: Rhag<em1(IMPC)Ccpcz>/Rhag<em1(IMPC)Ccpcz>
- Ripk1: Ripk1<tm1Led>/Ripk1<tm1Led> PMID:9529147
- Rlim: Rlim<em1(IMPC)Rbrc>/Rlim<+>
- Rnase11: Rnase11<em1(IMPC)Mbp>/Rnase11<em1(IMPC)Mbp>
- Rnase12: Rnase12<em1(IMPC)Mbp>/Rnase12<em1(IMPC)Mbp>
- Rnf208 (ring finger protein 208): Rnf208<em1(IMPC)Ccpcz>/Rnf208<em1(IMPC)Ccpcz>
- Rnf223: Rnf223<em1(IMPC)Ccpcz>/Rnf223<em1(IMPC)Ccpcz>
- Rnpepl1: Rnpepl1<em1(IMPC)Mbp>/Rnpepl1<em1(IMPC)Mbp>
- Rpl12: Rpl12<em1(IMPC)Mbp>/Rpl12<+>
- Sall3: Sall3<tm1.1(KOMP)Mbp>/Sall3<+>
- Sfmbt2: Sfmbt2<em1(IMPC)Mbp>/Sfmbt2<+>
- sgl: sgl/sgl PMID:10441736
- Sgpl1: Sgpl1<Gt(OST58278)Lex>/Sgpl1<Gt(OST58278)Lex> PMID:19119317; Sgpl1<tm1(SGPL1)Lex>/Sgpl1<tm1(SGPL1)Lex> PMID:19119317
- Sharpin: Sharpin<cpdm>/Sharpin<cpdm> PMID:8362989
- Shld1 (shieldin complex subunit 1): Shld1<em1(IMPC)Mbp>/Shld1<em1(IMPC)Mbp>
- Sidt1: Sidt1<tm1.1(KOMP)Vlcg>/Sidt1<tm1.1(KOMP)Vlcg>
- Slc17a8: Slc17a8<em1(IMPC)Mbp>/Slc17a8<em1(IMPC)Mbp>
- Slc29a3: Slc29a3<em1(IMPC)Mbp>/Slc29a3<em1(IMPC)Mbp>
- Slc37a2: Slc37a2<em1(IMPC)Mbp>/Slc37a2<em1(IMPC)Mbp>
- Slc38a7: Slc38a7<em1(IMPC)Ccpcz>/Slc38a7<em1(IMPC)Ccpcz>
- Slc6a6: Slc6a6<em1(IMPC)Mbp>/Slc6a6<em1(IMPC)Mbp>
- Slc9b1: Slc9b1<em1(IMPC)Mbp>/Slc9b1<em1(IMPC)Mbp>
- Slitrk5 (SLIT and NTRK-like family, member 5): Slitrk5<em1(IMPC)Mbp>/Slitrk5<em1(IMPC)Mbp>
- Smim23: Smim23<em1(IMPC)Mbp>/Smim23<em1(IMPC)Mbp>
- Sox14 (SRY (sex determining region Y)-box 14): Sox14<em1(IMPC)Ccpcz>/Sox14<em1(IMPC)Ccpcz>
- Sox21: Sox21<em1(IMPC)Mbp>/Sox21<em1(IMPC)Mbp>
- Spata31f3: Spata31f3<em1(IMPC)Ccpcz>/Spata31f3<em1(IMPC)Ccpcz>
- Spred1: Spred1<em1(IMPC)Ccpcz>/Spred1<em1(IMPC)Ccpcz>
- Stag1: Stag1<em1(IMPC)Mbp>/Stag1<+>
- Stim1: Stim1<em1(IMPC)Mbp>/Stim1<+>
- Styxl2 (serine/threonine/tyrosine interacting like 2): Styxl2<em1(IMPC)Mbp>/Styxl2<em1(IMPC)Mbp>
- Sugp1: Sugp1<em1(IMPC)Mbp>/Sugp1<+>
- Sult1a1: Sult1a1<em1(IMPC)Ccpcz>/Sult1a1<em1(IMPC)Ccpcz>
- Sun5: Sun5<em1(IMPC)Mbp>/Sun5<em1(IMPC)Mbp>
- Syngr1: Syngr1<em1(IMPC)Ccpcz>/Syngr1<em1(IMPC)Ccpcz>
- Tbx3 (T-box 3): Tbx3<em1(IMPC)Mbp>/Tbx3<+>
- Tbxa2r: Tbxa2r<tm1Sna>/Tbxa2r<tm1Sna> PMID:12778172
- Tcaf2 (TRPM8 channel-associated factor 2): Tcaf2<em1(IMPC)Ccpcz>/Tcaf2<em1(IMPC)Ccpcz>
- Tekt1: Tekt1<em1(IMPC)Ccpcz>/Tekt1<em1(IMPC)Ccpcz>
- Tincr (TINCR ubiquitin domain containing): Tincr<em1(IMPC)Ccpcz>/Tincr<em1(IMPC)Ccpcz>
- Tle4: Tle4<em1(IMPC)Mbp>/Tle4<em1(IMPC)Mbp>
- Tmem184b: Tmem184b<tm1.1(KOMP)Vlcg>/Tmem184b<tm1.1(KOMP)Vlcg>
- Tmem237 (transmembrane protein 237): Tmem237<tm1b(EUCOMM)Hmgu>/Tmem237<+>
- Tmem86a: Tmem86a<tm1b(KOMP)Mbp>/Tmem86a<tm1b(KOMP)Mbp>
- Tomm6: Tomm6<tm1a(KOMP)Wtsi>/Tomm6<+>
- Tppp3: Tppp3<em1(IMPC)Ccpcz>/Tppp3<+>
- Traf6: Traf6<tm1Ywc>/Traf6<tm1Ywc> PMID:14499111
- Trak2: Trak2<em1(IMPC)Mbp>/Trak2<em1(IMPC)Mbp>
- Trap1: Trap1<em1(IMPC)Mbp>/Trap1<em1(IMPC)Mbp>
- Trim58: Trim58<em1(IMPC)Mbp>/Trim58<em1(IMPC)Mbp>
- Trp53inp2: Trp53inp2<em1(IMPC)Mbp>/Trp53inp2<em1(IMPC)Mbp>
- Tyro3: Tyro3<em1(IMPC)Ccpcz>/Tyro3<em1(IMPC)Ccpcz>
- Ubtf: Ubtf<em1(IMPC)Mbp>/Ubtf<+>
- Ulk3: Ulk3<em2(IMPC)Tcp>/Ulk3<em2(IMPC)Tcp>
- Vamp4: Vamp4<em1(IMPC)Ccpcz>/Vamp4<em1(IMPC)Ccpcz>
- Wdfy3: Wdfy3<em1(IMPC)Mbp>/Wdfy3<+>
- Yy2: Yy2<em1(IMPC)Mbp>/Yy2<em1(IMPC)Mbp>
- Zfand6: Zfand6<em1(IMPC)Mbp>/Zfand6<em1(IMPC)Mbp>
- Zfp354a: Zfp354a<em1(IMPC)Mbp>/Zfp354a<em1(IMPC)Mbp>
- Zfp503: Zfp503<em1(IMPC)Mbp>/Zfp503<+>
- Zkscan7: Zkscan7<em1(IMPC)Mbp>/Zkscan7<em1(IMPC)Mbp>
- Znhit6: Znhit6<em1(IMPC)Mbp>/Znhit6<+>

Phenotype: abnormal lymph node morphology
any structural anomaly of the oval or bean shaped bodies located along the lymphatic system that consist of densely packed lymphocytes, lymph fluid and connective tissue, and is the site where acquired immune responses are launched
Identifier: MP:0002339
Synonyms: abnormal lymph gland morphology; abnormal lymph node structure
Parent terms: is a abnormal immune system organ morphology
Child terms with annotated genes: abnormal lymph node number (5); abnormal lymph node size (535); abnormal lymph node cortex morphology (49); abnormal lymph node medulla morphology (9); abnormal afferent lymphatic vessel morphology (1); absent lymph nodes (17); abnormal peripheral lymph node morphology (48); abnormal lymph node cell ratio (21); abnormal abdominal lymph node morphology (50); lymph node necrosis (5)
